microRNA set: ZPBP2
Species: Homo sapiens
Database: miEAA, miRTarBase mature

microRNAs (1):
hsa-miR-335-5p
